Set: RPS6KA1
Organism: Homo sapiens
Source: Enrichr library KEA 2015
Set type: substrates of a kinase
Resource: http://amp.pharm.mssm.edu/Enrichr

Genes (65):
ADD2, BAD, CARHSP1, CCNY, CCT2, CDC25A, CDC25B, CDC25C, CDK16, CDKN1B, CEBPB, CIC, CREB1, DAPK1, DEPTOR, EEF2K, EIF4B, ESR1, ESR2, ETV1, FAM53C, FLNA, FOS, GMFB, GSK3B,
H3-3B, HMGN1, IRS1, ITGB4, KDM2B, KRT17, L1CAM, LNPK, LSP1, METTL1, MITF, MTOR, MXD1, NDRG2, NFKBIA, NFKBIB, NR4A1, NR4A2, NR4A3, PPP1R3A, PURG, RANBP3, RPS3P2, RPS6, RPS6KA1,
RPS6KA3, RPTOR, SIPA1L1, SLC4A3, SLC9A1, SRF, STK11, TLE3, TNNI3, TSC2, UFL1, VASP, WEE1, WWC1, YBX1
